ZNF576 (zinc finger protein 576)
Homo sapiens, DoRothEA, low-confidence levels D and E

Confidence scale: A (highest, curated) to E (lowest, predicted from motifs or co-expression)

Confidence E, positive mode of regulation (885):
NABP2, KAT14, B4GALT7, ZNHIT3, B9D2, SEPHS1, LRRC23, CHCHD4, C1orf56, MRM2, DRAP1, CDIPT, TXNL4A, SAP18, DYNLRB1, GLRX2, BCCIP, WDCP, DNAJA3, RPL29, SELENOH, LENG1, CCNQ, KLC4, UQCRQ,
PDE6D, MIEN1, POLR2D, NDUFC2, ATOX1, SIRT2, MRPS7, HSCB, KRT10-AS1, MRPL24, NMT1, SURF1, RER1, MKKS, TTC5, TOMM7, ISCA2, RBM23, TIMMDC1, NCOA5, KPTN, LAMTOR4, TMED1, ZNF480, VAC14,
DGUOK, JMJD4, MRPL4, LRRC47, PLEKHJ1, SNF8, ZNF202, THAP11, HRAS, MRPS5, MVB12A, EIF2B1, INTS5, STUB1, MMACHC, MPI, SPECC1L, DFFA, GTF2F1, BRD3OS, TMEM39B, RNASEH2C, ZCCHC3, COA8, CADM4,
PYCR2, PLPBP, SELENOW, YIPF2, CCT3, GGPS1, WDR18, ISOC2, GPANK1, DUT, UQCC4, APEX2, TSLIG1, FXR2, ZKSCAN5, MRPL27, SWI5, MRPL17, PRDX5, R3HCC1, KCTD5, HTRA2, SURF6, KLC2, PIH1D1,
PPP2R5D, ZNF696, EDC3, TMEM11, TSSC4, PRRC2A, HAGH, ZSWIM7, RAE1, GPKOW, RORA, FAM120AOS, TRMT112, ECSIT, THOP1, JTB, VPS37C, ALKBH1, TMEM147, PSMD9, COA6, C12orf43, TMCO1, CHRNB1, COMMD5,
TMEM179B, CCDC71, FKBP4, RPP40, TMEM41A, MAP3K10, FBXO45, LSM3, TTI1, RITA1, MRPL44, HEBP1, POLR2C, AKIP1, PREB, DMAC1, DPY30, TFPT, PSMC5, SSNA1, FAHD1, MTO1, RIC8A, ARMC7, SENP3,
SCAMP4, EEF1D, EEF1AKMT1, REXO4, CDK4, OTUB1, MRPS26, RUFY1, NUP62, CHCHD6, SLC25A11, LSM10, NDUFV3, SPR, AP2M1, LCMT1, TSN, PDRG1, PDCD7, FAM220A, MEPCE, PEF1, SCNM1, TMEM223, AARS2,
HDHD5, LRWD1, SDHAF3, MRPL43, HUS1, SH3BP5L, TMEM216, MED20, APOO, CCDC167, UNC119, DDX49, TRIM28, PSMG3, SURF2, PPID, COX17, HAX1, HIGD2A, UBE2I, COX14, MRPS15, MRM3, RPUSD3, WDR83OS,
SUGP1, U2AF2, HGH1, MRPL58, H4C9, NRBP1, TMEM115, KDM8, SLC35A4, HDDC3, SNRPD2, SPOUT1, TSR3, ABCF3, SSU72, HIKESHI, C19orf44, PUF60, SYS1, MALSU1, SF3B5, SETD4, MED8, CCDC137, MRPL48,
DRG2, LSM2, MED9, DHX30, ISY1, EMC8, CACFD1, FCF1, SDF2, ATG4C, PSMB5, MYPOP, CCDC12, LAGE3, DNAL4, TMEM186, JOSD2, C19orf47, TXLNA, MICOS10, SMUG1, ZNF511, PMVK, STIP1, FIBP,
CREB3, RNF5, MRPL54, UBL7, ENTR1, NME6, ZNF672, CTBP1, MRM1, RCC1L, POP4, PCGF1, CBY1, HMBS, NSMCE3, EMC6, DAXX, POLR2E, WASHC3, SMIM10L1, BRD7, GSK3A, PAK4, SCAF1, FAM174C,
ADPRS, JAGN1, URM1, GADD45GIP1, ZNF830, DAD1, RMND5B, DCTPP1, ERAL1, RMDN3, TRIM68, BRF2, MLST8, MRPL36, KEAP1, SUGT1, COQ3, C6orf47, USE1, MRPL11, ZNF329, EXOSC5, CD2BP2, CUEDC2, SNRPD3,
C2orf76, MTRFR, NUDT16L1, YDJC, DNAJA1, TACO1, FAM50B, CMC1, GPR137, SLC41A3, METTL26, ZNF526, UBE2J2, WDR53, LMAN2L, TPRA1, YIPF3, SMG9, CFAP20, FARS2, UCK1, UBL4A, TMEM230, PHAX, INO80C,
MED18, COQ9, PYGO2, NT5C3B, POLDIP3, EXOSC4, SLC66A1, CEP20, UPF1, RAB1B, INTS15, MEA1, DOLPP1, KCTD21, AUP1, ZNF582, LAMTOR2, CCDC124, PEX6, CCT7, SLC38A12, UBL5, CCDC22, C2orf42, CWC27,
RABEPK, TIMM29, PRPF19, PANK4, ZMAT5, PSPN, WRNIP1, RUNDC1, RNF25, ZDHHC16, PSMD3, RRP8, SUPT4H1, BOD1, MTERF3, MRPS14, MRPS18A, POLD4, SLC25A38, GRWD1, ZNHIT2, GTF3C5, IPO13, SDHAF2, RPP14,
RNF10, BANF1, EIF2B2, ZCCHC9, DEXI, NUP35, ZMYND19, PUS3, VPS72, NUBP2, SNAP47, NDUFS8, CNPY2, IMMP1L, KRT10, MUS81, PPP2R5B, ARPC1A, COPS5, CDK2AP2, CDK20, DOHH, RANGRF, SLC25A39, MRPL34,
TSPAN31, FARSA, METTL5, NFYC, ITGB1BP1, TMEM109, DYNC2I2, IMP3, NELFE, TOR1A, SNRPN, SNX11, RPUSD1, RAD51C, LYPLA2, BRMS1, CHTF8, DPAGT1, DTYMK, ECHS1, SLX9, SPRYD3, UQCR11, VRK3, DMAC2,
ZSWIM3, UQCC3, IFT46, PAF1, DUSP23, PIAS4, ASB6, TSFM, ATP6V0B, TSLIG3A, TMEM126A, MRPL20, RBM42, MYG1, BLOC1S4, TRIR, RIC8B, ZNF32, TMEM205, AK6, MFAP1, RTF2, NCDN, TMEM101, COA5,
FIZ1, ATG101, RPA2, RNF220, RAB35, LSM6, RNF8, FKBP2, TAB1, HSBP1, ZC3H10, ZNF174, CEP89, ARMC6, EIF2B3, CISD3, RPP38, STYXL1, ZNF239, POP7, YAE1, RABAC1, HDHD3, FASTKD4, NAXE,
TMX2, C9orf40, SNAPIN, ALG12, COMMD7, ISOC1, FDX2, BRI3BP, TOR1B, NUTF2, METTL25B, TADA3, RNF167, TMEM222, FLYWCH2, PIGV, CCM2, ATPAF2, RETREG2, CHST10, SCAMP3, ELAVL1, WIZ, FASTKD5, MON1A,
SPOP, SHARPIN, AARS1, FXN, AHSA1, PSENEN, POMGNT1, NDUFA2, SCAP, TMEM201, ZNF768, SMIM20, PPP1R37, C14orf119, CIAO3, ANKRD54, HSPBP1, PIN4, LRFN3, INTS4, UQCC2, RANBP1, ALKBH5, ACOT8, WDR24,
TMEM129, ZNF786, MRFAP1L1, MRPL9, COPS7A, PTGES3, TBCB, BCL7B, TEX261, TRAPPC3, SPHK2, ELP3, SMIM26, NDUFA1, NDUFC1, DYNLL1, ZSWIM6, EMC4, ERI3, AIP, PSPH, SNAPC5, NDUFA8, NUDCD3, GIN1,
UBE2M, YIPF1, TTLL11, TTC1, NOSIP, MRPL57, CNPY3, KHK, EBAG9, MRPS34, TBL3, C19orf53, DOLK, H2AX, ANAPC11, METTL23, SMIM13, DRG1, ZFPL1, PSMD4, ZSCAN22, ELOF1, SLC35A2, COPS9, POLD2,
TIMM13, PARK7, TEFM, KIAA2013, SGTA, TRIAP1, MAZ, ATP5MJ, AVEN, RNF187, TARBP2, AURKAIP1, EXOSC1, RING1, MED11, TUSC2, VCF2, ZMAT2, BABAM1, NDUFA9, CCDC134, NSL1, IRF2BP1, COPS6, TAF12,
EIF3G, PARD6A, MCPH1, LYRM4, TUBD1, RNF34, IDH3B, EMC9, CTU1, CHID1, MRPL22, ZNF74, DDX56, TOLLIP, RPP25L, ZDHHC4, CUTA, TMEM25, SNUPN, MANBAL, MRPL49, PNPLA6, CHMP1A, VPS25, PABIR1,
BORCS6, ANAPC7, TIMM10, RNASEH2A, LAMTOR1, ZNF263, SNU13, ZNF341, SMYD5, NUDC, PPP1R11, ERGIC3, SAYSD1, C19orf25, NSUN5, RPIA, PFDN6, ZNF668, FBXW9, LRRC61, ZC3H18, URGCP, MRPL51, COMMD6, RBM44,
ISG20L2, GEMIN6, LSM1, ACTR6, GTF2E2, DTNBP1, TMEM183A, CWC15, PDCD6, CCDC51, TMA7, PRPF31, MCRS1, CTDNEP1, FLAD1, RNPS1, GFOD2, MTRES1, HSP90AA1, CHAC2, ELP6, ZNRF1, CNOT3, SVBP, COPRS,
TTI2, NDUFS7, DENR, B3GALT6, PGBD2, MRPS2, RNF7, ATP6V1D, MRPL21, POLR2J, MPLKIP, MRPL52, NUDT9, RPS19BP1, ALKBH4, POLR3K, RPS10, CCDC97, PUSL1, CRAMP1, PPP1R7, OCEL1, POLR2L, UQCR10, SLC61A1,
IPO11, OST4, PIN1, TOMM22, DHRSX, PARS2, PRCC, LLPH, MRPL46, CHCHD1, TFCP2, RBBP5, GET3, GMPR2, XTBD1, GTF2A2, TMEM208, UBE2Q1, GSTP1, SNAPC2, ALG3, ARAF, RCE1, TBC1D13, LYSMD1,
PHF5A, SRRM5, MRPS33, POMGNT2, MEN1, GID8, SNX17, GON7, ANKRD46, BSCL2, GPS1, TP53RK, PYM1, POLE4, NOP10, MED19, CFAP298, CIAO2B, CACYBP, CBR1, CDC26, THAP7, ZCCHC17, TMEM242, PTOV1,
FAM32A, SAMD1, NBDY, CHMP7, GEMIN7, CEP19, RUVBL1, GNPDA1, MRPL1, PCBD1, MRPL35, MTLN, PAGR1, LSM7, TAF6, NDUFAF4, PELP1, SIRAL1, RABIF, EMG1, MRPS12, COA3, YKT6, COPZ1, WDR25,
COA4, SERF2, INTS9, PRMT1, RXYLT1, NOB1, FITM2, ZNF879, PET100, GOSR2, SRP68, NDUFB2, POP5, ZNF746, DDA1, CLTA, MED22, CANT1, LYSET, COMMD1, TXNL4B, UBQLN4, PPP1CA, EXOSC3, TTC4,
ZNF691, SETMAR, MRPS11, CINP, NEDD8, TMEM161A, SLC39A3, MCAT, ABHD8, C11orf68, FAM222B, NOL7, USP39, POU2F1, YARS2, UBE2S, TRMT61B, OAZ1, THAP1, RNF185, C1orf50, DCTN3, GMPPA, UFC1, DNAAF8,
AAR2, NELFB, ZBTB45, KCTD2, ZC3HC1, EBPL, TIMM50, ZNF653, RPF1, DNAJC8, SMIM7, MRPL18, SPATA33, RRP7A, PIGC, TCAIM, SIGMAR1, TRIP4, SAC3D1, RPP25, TIMM22, SNRNP25, AGPAT1, ARMC5, VMA12,
ZNF777, GPR108, UBE2L3, RPAP1, AFG2B, MBD3, NR2C2AP, METTL13, DCPS, PQBP1, EIF4E2, THTPA, TMEM250, L3MBTL2, COASY, COX16, PINX1, SPCS2, ZNF71, FNTB, PCNA, BOLA1, TMEM203, CD320, PEX26,
EEF2KMT, ELP5, MRPL50, POLR2I, TOE1, TIMM21, MTG2, TIMM10B, ENTREP3, TCOF1
